Transcription factor: ZNF479 (zinc finger protein 479)
Species: Homo sapiens
Database: ChEA3 tissue library, pancreas
Content: genes co-expressed with the factor in samples of this tissue

Co-expressed genes (300):
RP3-472M2.2, RP11-182N22.7, RP11-341D18.6, ZNF735, IL2, RP11-47G4.1, RP11-10F11.2, PIGPP2, SLC25A15P2, RP11-1082L8.1, RP11-101E19.8, RP11-162I7.2, SPHAR, RP11-32B5.2, RPL23AP78, CTB-88F18.2, SLC25A6P3, GPATCH11P1, RP11-58H15.3, ZNF736P5Y, RP5-1053E7.3, RP11-293D9.2, RP11-57B24.2, ZNF725P, ZNF736P6Y,
RP11-791G16.4, CTD-2119L1.1, RPL21P47, CHCHD3P3, ELK2BP, ST13P15, RP11-760D2.4, KLHL2P1, ZNF679, ZFRP1, CTB-50E14.5, RPL21P129, FKBP4P6, PIGPP3, RP11-665C16.1, AC013429.4, RP11-361A23.2, RP1-319M7.2, NIFKP2, FCF1P5, RP11-88E18.1, RP11-225N10.3, FAM8A3P, RP11-953B20.2, OR10AE1P,
PTTG1P1, CLIC1P1, ADH5P2, RPL21P109, RP5-837M10.1, RPL23AP50, FAM220BP, RPL21P75, YBX1P3, RP11-557F20.2, RAP1AP, UBE2CP1, METTL15P3, RP4-607J2.1, RP11-569A2.2, CTB-1I21.2, CNOT7P2, RP11-175B9.3, TPT1P14, RNASE8, RP11-813P10.2, CTD-2015H6.2, RP11-58A17.2, RP11-81H14.3, RP11-214J9.1,
RP11-959F10.5, HIGD1AP14, RP1-102G20.4, RP11-372K20.1, RP1-101G11.2, MAGOH2P, BEND3P2, PDLIM1P1, NPM1P32, CTD-2272G21.2, CTD-2122P11.1, RP13-346H10.2, ST13P21, SMARCE1P2, ST13P16, AC002519.6, PRELID3BP10, RP11-317B3.2, RPS4XP18, MAPK6P2, AL356289.1, RPS26P3, IPO7P1, RP11-204C16.4, HNRNPA1P66,
RP11-136C24.1, HNRNPA1P7, CTD-2116N17.1, RP11-454P7.1, RP4-792G4.3, BTBD10P1, RP11-365D23.4, CTC-250P20.1, RP11-629O4.1, AC027612.1, RP11-274J15.2, RP11-56H16.1, GAPDHP76, CTD-2571L23.9, CDC42P2, ZNF728, RP1-281H8.3, YWHAZP7, RP3-355L5.3, GDI2P1, XXBAC-B562F10.12, RP11-73M18.11, ATP5PBP1, RP11-203L2.3, HNRNPA1P57,
RPL23AP18, RPL21P106, BTBD10P2, RPS6P22, RAP1BP3, CTD-3018O17.6, RPL21P110, RP11-760D2.13, TMED11P, SLC2A3P4, RP11-19G24.1, GGTLC2, ENPP7P12, VPS26AP1, RP5-933K21.2, VDAC2P1, POM121L14P, LARP1P1, ADH5P3, RP3-509I19.1, RP11-11C20.1, TLK1P1, HERC2P10, RPL21P103, RPL23AP73,
ST13P13, RP11-177C12.4, MSTN, CTAGE15, RPS27AP2, AC010412.1, AC022405.1, RPL21P66, KRASP1, RP11-444J21.2, GLULP4, RP11-325E14.2, HNRNPCP10, ADH5P4, RBMXP1, RPL21P136, ADAM7, RP11-423F24.3, RPL7P45, RP11-112N19.1, EEF1A1P5, RP11-536C10.12, CDC42P5, PCDHGC5, FTH1P20,
CROCCP5, NPM1P10, RPL23AP31, RPL21P71, RP11-430C7.2, RP11-117N2.2, RP3-399J4.1, BNIP3P25, TOMM20P1, EEF1A1P29, NPM1P27, RPL23AP95, AC006445.7, RPL23AP52, KRT8P28, RP11-73B8.1, HSPD1P8, RPL29P22, KRT8P25, PDXDC2P, RP11-536C10.1, RP5-1021I20.4, SPATA2P1, GRAMD4P7, ADGRE4P,
CYP4F60P, RPL35P9, ST13P19, TFAMP1, RP3-347M6.2, ST13P20, RP11-355K23B.1, HS6ST1P1, POU4F2, RPL23AP38, CHCHD3P1, HCRTR1, MTND2P32, TNPO1P3, PDE7B, AC013474.4, SF3A3P1, RPL7P58, RP11-62E14.2, AC002069.6, ST13P10, NFYAP1, CTAGE14P, PRDM5, RP11-760D2.7,
RP11-9D8.1, RPL21P134, CTD-2244C20.1, RP11-262D11.2, RP4-814D15.1, PABPC1P2, RGPD4, SINHCAFP1, AC091492.2, RP11-340I6.6, RP11-1042B17.1, RP11-420A21.1, RP11-641A6.5, BCLAF1P2, YWHAEP5, RPL21P126, RPL29P33, ACSM6, CYCSP23, RP11-566K19.8, RP11-69M1.3, RP3-522P13.1, ATP5F1CP1, AC073610.5, RPL7P25,
RP11-432B6.3, HNRNPA1P71, THAP12P9, CTD-2313J17.3, RP11-129H15.4, PALM2AKAP2, RPL21P43, RAC1P2, RP11-173A6.2, RPS7P15, AC007318.5, MTCYBP14, RPS26P47, CTD-2285G11.1, CLDN20, EFCAB10, RP4-604A21.1, STPG2, ACTG1P18, HNRNPCL1, RPL5P26, RP11-3D23.1, H2BP1, RPL21P42, RPL7P16,
RP11-254A17.1, RP11-539G18.1, HNRNPKP2, TRDMT1, RPL7P50, RPL21P33, AC092835.2, CTD-2290P7.1, RPL3P5, TTC23L, TOMM20P4, RP11-30L15.4, TPT1P13, TPT1P6, MORF4L1P5, RP11-136C24.3, RP11-23F23.3, RPS27P14, HNRNPA1P5, RP11-446E9.1, CDC42P6, CCDC172, ZNF676, RPS3AP22, KRT18P35
